GO term: negative regulation of cation transmembrane transport
Species: Gallus gallus
Database: Gene Ontology annotations
Description: Any process that stops, prevents or reduces the frequency, rate or extent of cation transmembrane transport.
Identifier: GO:1904063
Synonyms: down regulation of cation transmembrane transport; down-regulation of cation transmembrane transport; downregulation of cation transmembrane transport
Parent terms: is a negative regulation of monoatomic ion transmembrane transport; is a regulation of monoatomic cation transmembrane transport
Regulates: negatively regulates monoatomic cation transmembrane transport
Child terms with annotated genes: negative regulation of iron ion transmembrane transport (1); negative regulation of zinc ion transmembrane transport (1); negative regulation of potassium ion transmembrane transport (4); negative regulation of sodium ion transmembrane transport (4); negative regulation of calcium ion transmembrane transport (5)
Aspect: biological process
Evidence codes: IEA electronic annotation

Genes annotated directly (1):
- MMP9 (matrix metallopeptidase 9): involved in, IEA

Further genes annotated to more specific terms (15):
CALM1, CAV1, CBARP, COMMD1, GSTO2, ISCU, KCNE5, KCNH2, NEDD4, OSR1, PCSK9, SESTD1, SLC30A1, STK39, YWHAE
